# GO0030336 negative regulation of cell migration

Organism: Rattus norvegicus
Source: miEAA, miRWalk GO mature

microRNAs (6):
- rno-miR-15b-5p
- rno-miR-21-5p
- rno-miR-1-3p
- rno-miR-16-5p
- rno-miR-132-3p
- rno-miR-494-3p
